SNRPF
Homo sapiens, Harmonizome dataset Pathway Commons Protein-Protein Interactions

small nuclear ribonucleoprotein polypeptide F.  (NCBI Entrez Gene Database, 6636)

Link: http://www.ncbi.nlm.nih.gov/gene/6636
Set type: interacting protein
Association: protein-protein associations from low-throughput or high-throughput protein-protein interaction data
Measurement: association by data aggregation

Genes (1461):
PC, MBNL1, PTRH2, SNRNP35, SLC25A12, DDX51, CAPZA1, DDX17, HSD17B12, HAX1, SEH1L, DDX18, KRT80, GTF3C1, NUP37, TIA1, VPS35, TOE1, NDUFAF3, CCAR1, PPP2R3B, TUFM, MACF1, CHTOP, FASN,
ZNF586, FOXK2, IPO5, SV2A, RPLP0, MARS1, MAD2L1, HP1BP3, VASP, ZNF703, MTREX, RBM10, ST6GALNAC6, PABPC4, RPL17, MYO1C, TOP2A, HM13, CYCS, GUCY2F, TRAFD1, H3-4, SYNE1, AUP1, KPNB1,
RPL36, TNR, DDX23, RPL27, YTHDF2, SNRNP27, EPHX1, GABRR1, IGF2BP2, FBL, AAMP, HDGF, SFPQ, FASTKD1, TDG, RPS9, FARSB, XYLT1, FOSL2, RANBP9, CTSD, CDSN, PFKL, ARG1, KDELR2,
RFC2, AP2M1, PRDX1, PDIA3, CDV3, EIF5A2, MYH10, NAA15, CCDC97, MAP7D1, GEMIN5, COPA, NPR1, MAGED2, SNRNP25, G3BP2, SARS1, HSPE1, LRRC59, SART3, PCMT1, CD2BP2, ACOT8, RAD23B, CTSA,
KRT71, H2BC21, FKBP4, TFRC, AFDN, RAB35, FUBP1, ATP1A1, STAT2, RFC4, HIGD1A, NUP88, MRPL14, SRPRB, GNB3, DUSP15, RRP1B, RPL22, ARID4B, TUBB1, RHBDD2, STUB1, TRABD2A, PEBP1, KRT33B,
MTPN, STAT3, HMGA1, PCCB, TBL2, ATP5PF, SRSF6, SAR1B, PHF20, PSMB2, ZFHX3, ATP6V1D, HTATSF1, SLC25A1, POLG, YWHAZ, MUC5AC, ADAR, PFN2, DIRAS2, HSD17B10, SF3A2, EIF3E, SPATA31H1, PSME3,
PNKD, RBM8A, LARS1, HSPA6, HNRNPD, UPF1, SEPTIN7, RBM3, SLC25A22, SEC61B, DHX16, RPS21, PSPC1, ZC3H7B, ANK2, COASY, RANBP6, DDOST, CDK1, HBZ, TUBA1C, KRT13, FLNA, DDX46, NUCLEOLIN,
INPPL1, NDUFS3, ATP5PO, UBE2NL, NFIL3, PAIP2, DDX39B, FANCI, HBE1, EEF1B2, S100P, M6PR, OTUD4, GMPS, GANAB, STAT5B, NUP58, GRWD1, ATG3, CCT4, SRI, AHNAK2, DYNLRB1, LSM11, DDX42,
RARS1, FZR1, PPP6C, SRRM2, SERBP1, ATXN10, ESYT1, ATXN2L, PHB1, CPSF6, THOC6, BPTF, AP2S1, SLC3A2, EP400, IFIT2, PPP3CB, TSLIG3A, CHP1, USP48, HNRNPH2, ZNF106, TUBB4A, TUT4, IGF2R,
SRSF9, NUP153, VIM, SF3A1, QARS, ACTB, YWHAQ, FTSJ3, SDHA, FANCD2, TNFRSF18, RPN2, TMEM160, DOK1, EWSR1, SH3BGRL, POM121, MAPK12, PRKDC, S100A8, DNAJA4, CLNS1A, EIF4H, H2BC14, OLA1,
PML, LSM5, PPT1, PDIA6, RUNX1, PPIL1, FLNB, RALGAPA1, LIN28A, TYMS, SMARCA4, DNM2, CAPN1, DAD1, GTF3C4, IGHG1, CARM1, ABCA9, PRPF31, UNC80, MTHFD2, CD2AP, MCCC2, UBE2C, POLR3A,
ETV3, IPO7, PRPH, MIF, PRR11, KRT19, NSUN2, H1-6, MAGEB10, RIMS2, AGK, LIN7A, USP39, PSMD12, RPS3A, AGPAT1, SNRNP40, LRP1B, CLPB, ZC3H18, KALRN, PUM1, UBL5, PSMD6, HIP1R,
DNAJC8, ATP5PB, ELOB, DDX1, POLR2E, RPL35A, HNRNPL, LBX2, HNRNPA3, YAE1, EIF4G1, AP2A1, EIF5A, UQCRFS1, SRRM1, SND1, UBE2S, NFKB1, RPL10A, VDAC1, DHX9, NOM1, HSPD1, PES1, SLC2A1,
RAP2B, GRB2, GCDH, SRSF3, YWHAB, TGM1, FZD10, H2AZ1, TIMM23, DDX6, H4C6, EIF4G2, CCT2, SPTLC1, KRT16, DNAJB12, SKIC8, RAN, GSK3B, PITX2, SRSF2, PPP2R1B, HNRNPH1, TMEM205, HNRNPM,
UBFD1, APOE, IL7R, NIPSNAP1, ETF1, RPL19, G3BP1, LAGE3, EED, RPS7, CNOT4, NCOR2, ACO2, RPS5, DIP2B, TNRC6B, KRT31, WBP2, NUDT1, AHSA1, SRSF11, SDF2L1, SSR3, SLC25A19, DARS1,
HEATR1, LMNB1, JUP, PSMA7, EXOSC1, HADHA, IFIT1, GFAP, GSTK1, TUBA1A, MRPL43, SLIRP, HSD17B4, RAB11A, RPL13A, SF3B3, KRT78, CPT2, CCT5, CYB5R3, RPLP1, GPATCH11, DSG1, AIMP2, CFAP91,
RPL15, TOMM34, RPL28, ERLIN2, MFHAS1, RBBP7, TBC1D2B, PRRC2C, S100A9, TUBA4A, DHX36, TRIM28, GOLGA7, TUBB4B, LYAR, MCM5, VSIG8, ETV6, ANP32B, MCM2, FAR1, PPIA, IMPDH2, TTC33, VCL,
PPA1, SNX3, EIF3I, SHE, SDF4, VCAM1, SLC25A6, DOK7, MYH9, TMED2, MCCC1, CDC26, EEF1G, MLLT11, XRN2, TOMM22, GEMIN6, IL16, GARS1, ENO1, PPP6R3, RAP1B, DHRS7, DCD, YWHAE,
TRPM1, NCBP1, GPR158, CHAF1B, HBG1, PGAM2, CEPT1, SLC37A4, BZW1, IGF2BP3, MAT2A, RPS11, LYPLA1, PDHA2, ARL8A, HSPA1L, S100A7, MARCKS, TAF15, FKBP8, SMARCA5, PRKAR1B, TUBB6, MYO1E, RPL35,
GEMIN2, CLN6, SMARCB1, RAB7A, BOLA2, TRIM21, CALD1, UBC, KRT6A, HNRNPK, LCN12, ARFGAP1, TARS1, CPSF2, FERMT2, BCL2L2-PABPN1, NOP2, CDK2, PCBP1, NUP133, ACACB, PRPF8, EBNA1BP2, HSP90AA2P, SSB,
PKP1, SSR1, UBA5, AGL, RPS28, PYGL, CCT3, ADRM1, ATG4B, MIDEAS, ANKFY1, CYB5B, HBA2, MDH2, STT3A, H3-3A, RPL38, KEAP1, PAICS, CAPNS1, RPS16, CIRBP, SMARCC2, PNP, GID8,
KYAT3, AAK1, CPSF7, TBCA, MAIP1, SSR4, TRRAP, RUVBL1, SPTBN1, BUB3, KRT10, SLC25A18, WDR77, KCNG3, TBCB, PPIP5K2, RPRD2, SCAP, SNRPD2, STON2, PRRC2A, NUP62, EMD, HSPA1B, RPS27L,
MAGED1, LYPLA2, SNRPD1, HCFC2, UBA52, KRT8, VAMP8, STOML2, SNRPD3, KIDINS220, CLPX, ZZEF1, PSMA4, EEF1D, WDR6, STMN1, PTPN23, PHB2, MAGI1, KRT2, H1-4, AP1G1, BAG2, NOC3L, RBM28,
COX5A, MTA1, NDUFA13, TARDBP, MGME1, PGRMC1, CSF1, FLG2, SRSF4, NUP214, RPS27, WDR62, DDX21, SRSF7, DHX15, TMPRSS11A, IFIT1B, CLEC11A, COX6C, ALDH18A1, GTPBP4, RPS20, PSMD13, TGM3, KRTCAP2,
PRDX2, RFX7, JUN, FAM162A, DECR1, RAB6A, CHMP4B, FTO, HNRNPA2B1, ARID5B, TPR, UQCRC2, DLST, RPL4, KRT75, SLC7A5, MRGBP, ACTR2, PLEKHH1, SYNJ2BP, PSMD2, KRT3, ACSM3, PLOD2, GIGYF1,
RPL30, EIF3L, HNRNPUL1, MAST4, NAP1L1, RPL12, AJAP1, RBFA, GTF3C3, TMEM33, CCM2L, CAVIN3, RPL34, PURA, ALYREF, VTA1, FUBP3, HOXA10, ALG1, HNRNPAB, RFC3, NONO, EPC1, CRTAP, C18orf32,
LSM7, CTPS1, EIF3H, RPS24, TSR2, HNRNPF, OGG1, KRT14, RBM4, YBX1, IL1B, CSE1L, DHX58, ENO2, DNAJB11, RPS17, KRT9, FLOT1, RBM14, RAC1, H1-2, ATP5MF, GRPEL1, LONP1, PIK3R2,
MTHFD1, ITGA4, IFIH1, TPI1, CRKL, RFC1, RO60, PLRG1, BRWD1, MTRF1, PPA2, MYC, CLTA, AKAP8L, DNMT1, C4A, NAPA, P3H1, XKRX, PSMC2, EPN1, TMEM131L, RUVBL2, CENPV, CNBP,
ATG7, MLF2, ERP44, IRAK1, SEC23A, ATP2A2, RBM4B, RPL18, CSMD2, CBL, COPG2, MRPS23, MRTO4, PRPF6, HNRNPH3, FAU, SLC1A5, GPI, OPHN1, STOM, OSBPL8, USP36, DNAH8, XPOT, ZBTB40,
AGO1, HSPA4, DHX30, RPL29, LAMP1, CHMP2A, IST1, EEF2, DDB1, EIF4A1, SNRPA, RPS10, MATR3, PTMA, CDC5L, XRCC6, LETM1, RPS6, LGALS1, VCP, S100A11, AIFM2, STRAP, DHRS7B, CCDC47,
TPP1, MIB1, FN1, ZNF740, YES1, MAP4, CNOT1, ATP5MG, LGALS3BP, DHCR7, SIPA1L3, SQOR, FUS, BAX, NPC1L1, SLC25A21, HYOU1, TGS1, ZNF638, PRDX4, HSPA9, RAB5C, ELOC, SDHB, PMVK,
PPP1CB, COXFA4, MAPRE1, SLC25A33, IGBP1, KRT82, DENND6B, TIAL1, PIK3CA, EEF1A1, KRT5, ATP5MK, COX17, CUL2, PPIH, ALDH3A2, PPP1CC, PALD1, EIF3B, KLF10, RPL26, PSMC1, TMPO, EIF4E, MYL6,
SCO2, ANLN, RPS18, TENM2, RPL11, SCRIB, PGK1, PRG4, CHCHD6, NAIP, TCERG1, AGO2, SF3B2, DACT1, TUBB, CTBP1, TUBB3, NRDC, SEC61A1, MATN4, PRMT1, PSMD3, SSBP1, SRSF5, PFDN2,
STIP1, ABCB1, PPID, MCM7, EIF3C, RAB11FIP5, SQSTM1, HMGB2, CCT7, RPL21, PHF6, RANBP2, GEMIN8, SNRNP200, RAB14, RRM1, PRPF38B, TEX2, PDXK, HSPB1, CACNA1G, RCC2, PCBP3, PCM1, LZTR1,
HNRNPA0, HNRNPR, HNRNPU, AAAS, STAT1, PRKCI, CBX3, UBR4, KANK2, ABCA1, SBNO2, PDCD6IP, SEC23B, XPO1, YARS1, ACACA, HNF4A, SRSF1, CUL3, PAFAH1B3, ZNF354B, BSG, CYBA, KIF12, SNRPG,
RPS14, SART1, EPS15, DAP3, MAPK1, AP4B1, PLOD1, NEDD4, LUZP1, RPS19, RBM39, RPSA, IRGQ, COPB1, TP53, IFIT3, LRRC15, DAZAP1, BCAP31, DSP, TRIM45, SAMD9L, MAP3K7, PCYOX1, PGRMC2,
SLC39A7, BLVRB, HIP1, RPA1, UCK2, RPLP2, NEK9, SRSF10, SEC24C, SKP1, NUP205, PICALM, COPS5, RPL6, TNPO2, RAVER1, H1-1, PI4KA, MYH14, SYNCRIP, BUB1, SNRPC, CAD, EPRS1, SNRPB,
ZYX, UQCRC1, PSMC6, LRPPRC, NUP107, TOMM70, INSM1, FRMD6, IARS1, KARS1, ACTC1, NUP43, PRPF4, NDUFA5, GEMIN7, GFPT1, KIAA0319, PPP1CA, MYBBP1A, RPS13, CAND1, PGAM5, PTBP1, WDFY3, GABARAP,
RPL5, PLEC, ABCE1, RPL14, LSM3, SRP14, OSGEP, H2AC4, PGAM1, SNRNP70, RPL7A, NAA38, HACD3, GP1BB, AKR7A2, ZRSR2, SMC4, HSPA4L, MYO1D, ACP1, AK2, RTCB, EIF3A, OBSCN, ILF3,
WDR36, VAMP3, DYNC1LI1, MEPCE, MPP2, SF3B1, RPL31, HSPA5, ECPAS, TM9SF2, PABPC1, PKM, RAB1B, HK2, DNAJB1, HSP90AA1, TNS2, U2AF2, MBD3, NDUFS7, SERPINH1, H1-10, TRA2A, ADNP, ST13,
SACM1L, EFTUD2, CBFB, TRAK1, TRAP1, NUP155, U2AF1, RPN1, PRP4K, TOP1, PYCR1, TFAM, RPL32, SLC16A1, RPL23A, AIFM1, PRPF3, TTC9C, PSMB1, ATP6V1G2, SUCLG1, TTLL12, PELO, FAM117B, SNX19,
PDHA1, CANX, DDX3X, PPP2CB, LIMS1, ESYT2, PWP1, EEF1A1P5, ZNG1F, UBE2M, NUP50, ARCN1, ATP5F1D, TIMMDC1, NUP160, RAD23A, ALPK3, FANCM, DPF2, EIF2S1, DIAPH1, PNN, RBFOX2, SYNGR1, SETX,
RPL3, CKAP4, FAM186B, AURKB, S100A4, RRP1, RPS23, PACS1, LMNA, SF3B5, CLIC1, MTA2, GTF3C6, HIRA, CALM1, ADAMTS20, PGAM4, TECR, GNB1L, LOX, NUP98, CCT8, RPL23, HOXB5, DBN1,
ATP5PD, SF3A3, ACAT1, SYK, MDN1, LIN28B, MCTP2, NTPCR, SLC25A5, UBA1, EDC4, CCDC124, FLNC, RBBP4, SRM, CAPRIN1, EPS15L1, ELAVL1, MCM4, SLC25A3, NUP35, HUWE1, MACROH2A1, GEMIN4, ARL2,
SUCLG2, PSMD11, TTBK2, PAFAH1B1, TUBB2B, ANKHD1, GABARAPL2, ITGA5, TAF2, RAG1, SMC3, ARPC3, PLOD3, CTR9, SNRPB2, TCP1, EIF3D, CDIPT, ESD, EEF1A2, AHNAK, EZH2, GTF2B, DUT, LSM6,
ACTA2, PADI2, PSMA1, SNRPE, HSP90AB1, SH3RF1, CACYBP, LDHA, PSMD9, SMN2, PTGES3, RSL1D1, MAX, THOC2, APRT, SMC1A, ELFN1, POLDIP2, PDCD7, CTSH, RBMX, RCN2, BAHCC1, BRD10, RUNX2,
SMARCC1, PDS5B, HSPH1, ALB, IMMT, PCNA, SFN, NDUFA8, MRPL19, SMYD4, QKI, USP10, HSPA7, RPS25, ATP5F1C, ACTN4, MRTFA, RPS2, KRT35, ABHD12, CKB, CLTC, RPL8, U2SURP, DRG1,
FAF2, PDCD10, NIPSNAP2, DENND3, CDC42EP1, NUP42, DNAJA1, VDAC2, KMT2A, TTC1, RPL26L1, ILF2, VAT1, RPL10L, SDCBP, RPS3, PPP2R5E, MED12L, HK1, ASPH, WIPF1, ACTR3, FOXK1, PDCD6, ERBIN,
QPCTL, RPS4X, CYP2U1, MEMO1, ATP5ME, BYSL, RAD50, RTRAF, TIMM13, GNAI3, CALR, CHERP, TNPO1, ERLIN1, CORO1C, NPTX2, GCN1, MAP3K5, AZGP1, ATP5F1A, MICOS13, MAP1A, VARS1, GLUD1, EIF5AL1,
LARP1, SLC25A11, SF1, NUP54, NUP210, CEP55, TARS2, MAP1B, MMS19, RACK1, CFL1, TIMM50, PHGDH, SHANK2, STRBP, YAF2, PLA2G4A, UBTF, RPS26, SLC25A13, ATG16L1, RAC2, ACTBL2, RPS15A, GTF3C5,
LYPLAL1, SEC22B, HNRNPA1, TMEM109, CAPZB, H2BC13, CLPP, SLC25A10, RPP30, SSRP1, NQO1, PREX2, SCAMP3, FSCN1, CSNK2B, CCT6A, MACROD1, RCC1, TNPO3, NUP93, RBM17, NAP1L4, COX4I1, SRP9, NUDC,
ZBTB18, WDR5, SNRPA1, ATAD3A, C1QBP, SERPINB3, LMAN2, SRRT, PSMC5, PABPN1, DDX5, KHSRP, LMAN1, TMED10, KRT6C, XRCC5, VAPA, TMC1, ANKRD17, RPTN, EHHADH, NUP85, RBM34, PARP1, KRT76,
NOMO3, NUP188, FOXC2, PSMA3, AARS1, GM2A, CSNK1A1, POLR2H, IRS4, POP4, PRDX3, ZMPSTE24, TBC1D15, CNTN5, DPM1, TXN, HNRNPDL, TUBB2A, RPL10, SMCHD1, PHF5A, SPTAN1, NDUFAF4, HSPA8, PFN1,
CCDC85C, KPNA2, PRMT5, GAPDH, PHLDA3, C3, CHCHD3, TUBA1B, PDLIM4, TMX1, DDX24, ZNF541, KRT24, MAP3K1, FRMPD4, NPM1, PPP2CA, ATM, MCF2L2, PCBP2, MYO18A, KRT77, LUC7L2, LGALS7B, ITGAL,
DNAJA2, RBMXL2, NOMO2, ATP5F1B, CDK5RAP2, SACS, NCOR1, KIF20B, DDX20, RPL18A, GART, SLC25A4, NDUFA2, SMC6, PUF60, ANXA1, EIF2AK2, HADHB, EXOSC3, NBR1, PPP2R1A, CALCOCO2, LDHB, CLTCL1, MUC3A,
DGAT2L7P, P4HB, DNAJC11, METTL18, GPC6, FERMT3, SF3B4, HSP90B1, SEC31A, ALDOA, NACA, TPH1, GLRX3, ITSN2, CEP170, RPL7, YBX3, STBD1, UTP18, PFKP, RAB10, XPO5, THRAP3, AFG3L2, DNAJC7,
PRPF19, NUDT21, ATP1B3, UFL1, HNRNPC, BASP1, ARF5, PTPN11, RPL13, HSPBP1, HBG2, DDX47, SNRPN, NDUFS1, RPL24, KRT85, PCCA, DNAJC10, ABRA, LANCL1, USP7, DSG4, BICRA, CROCC, RAB21,
DYNC1H1, SEC11C, MOV10, RAE1, ERH, CNOT11, RCBTB1, TIMM10, CLSTN1, PPP2R5C, SFXN1, CSTA, CHD4, GSTP1, IGF2BP1, SGO2, NAV3, RPS8, PGD, RFT1, KRT6B, NOP56, SMTN, PIN1, UBAP2L,
KIF2C, GALK1, GATAD2A, TFG, TAGLN2, PRDX6, KRT1, EIF4A3, EIF3K, RANBP1, ADAMTSL4
